tom1
Homo sapiens, Harmonizome dataset GeneRIF Biological Term Annotations

target of myb1 (chicken). This gene was identified as a target of the v-myb oncogene. The encoded protein shares its N-terminal domain in common with proteins associated with vesicular trafficking at the endosome. It is recruited to the endosomes by its interaction with endofin. Several alternatively spliced transcript variants encoding different isoforms have been found for this gene. [provided by RefSeq, Oct 2008] (NCBI Entrez Gene Database, 10043)

Set type: biological term
Association: gene-biological term associations from literature-supported statements describing functions of genes
Measurement: association by literature curation

Genes (4):
- MYO6 (myosin VI)
- TOLLIP (toll interacting protein)
- TOM1 (target of myb1 membrane trafficking protein)
- ZFYVE16 (zinc finger FYVE-type containing 16)
